Organism: Caenorhabditis elegans
Source: Alliance of Genome Resources curated wild-type expression

Genes expressed here (1):
- lin-12 (lin-12/Notch intracellular domain): (Nematoda Life Stage, in situ reporter) PMID:8647389

Structure: Z1.ppapa
post-embryonic cell of pedigree Z1.ppapa
Identifier: WBbt:0007655
Parent terms: is a post-embryonic cell
